Alcohol Withdrawal Syndrome
Homo sapiens, Harmonizome dataset DisGeNET Gene-Disease Associations

Link: https://www.disgenet.org/browser/0/1/0/C0236663
Set type: disease
Association: gene-disease associations curated from genetic association studies
Measurement: genetic association by data aggregation from genome-wide association and other genetic association studies

Genes (67):
ACACA, ADH1B, ADIPOQ, AKT1, APOE, AR, BDNF, BMS1, C1D, CAT, CCK, CCKAR, CCL2, CFP, COMT, CRH, CYP19A1, DBH, DRD2, FKBP5, GAD1, GAD2, GATA4, GH1, GLUL,
GRIN1, GRIN2B, GRM5, GSTM1, HDAC2, HTR2C, IL6, KCNQ4, KDM4C, KRT18, LBP, LEP, MAOA, MPDZ, NGF, NPY, NPY1R, NPY2R, NPY5R, NQO1, NQO2, NR3C1, PIK3CA, PIK3CB, PIK3CD,
PIK3CG, PNOC, PNPLA3, POMC, PPARA, PPARD, PPARG, PPARGC1A, SLC18A1, SLC6A2, SLC6A3, SLC6A4, SNCA, SORCS2, SORT1, TMEM97, TSPO
